Organism: Homo sapiens
Source: Harmonizome dataset GO Biological Process Annotations 2015
Set type: biological process

Genes (633):
AACS AANAT ABAT ABCA1 ABCA2 ABCC2 ABCC4 ABL1 ACACB ACADS ACAT1 ACOD1 ACR ACSBG1 ACSL1 ACSL3 ACSL6 ACTA1 ACVR1 ADA ADAM9 ADCY6 ADCYAP1 ADCYAP1R1 ADIPOQ
ADM ADRA1B ADSS2 AGL AGTR2 AGXT AIF1 AKAP6 AKAP9 AKR1C3 AKT1 ALDH1A2 ALDH3A1 ALDOC ALPL AMH ANGPT2 ANKRD1 ANXA1 ANXA7 AOC1 APEX1 APLP1 APOA1 APOA2
APOE AQP1 AQP3 AQP4 AQP8 AQP9 AREG ARG1 ARNT2 ARSA ARSB ASCL1 ASH2L ASNS ASS1 ATF1 ATP1A1 ATP1A2 ATP1A3 ATP2B4 AVP AVPR1A AXIN1 AXIN2 BAD
BAK1 BCAS3 BCHE BCKDHB BCL2 BCL2L1 BDH1 BDNF BECN1 BGLAP BID BIRC2 BLM BMP2 BMP6 BMP7 BRAF BRCA1 BSG BTG2 BTRC CA2 CA4 CA9 CAD
CALCR CALR CARD9 CARM1 CASP1 CASP8 CASP9 CASQ2 CAT CAV1 CCDC62 CCL2 CCL3 CCL5 CCN2 CCNA2 CCNB1 CCND1 CCR5 CD24 CD36 CD38 CD83 CDH1 CDK1
CDK4 CDKN1A CDKN1B CDKN2B CDKN2D CDO1 CEBPA CFTR CGAS CHEK1 CHRNA4 CHRNB2 CIDEA CITED1 CITED2 CITED4 CLDN4 CNGA3 CNR1 COL1A1 COMT CPN1 CPS1 CPT1A CREM
CRH CRHBP CRIPAK CRYAB CTNNA1 CTNNB1 CTSV CXCL10 CYBA CYP11A1 CYP17A1 CYP1A1 CYP1A2 CYP1B1 CYP24A1 CYP27B1 CYP7A1 DDX1 DDX21 DEFB1 DGKQ DHFR DHH DHODH DHX36
DIAPH1 DMTN DPYSL2 DRD1 DRD2 DRD3 DRD4 DRD5 DSG1 DSG2 DTYMK DUOX1 DUOX2 DUSP1 DUSP6 DYNAP EDN1 EDNRA EDNRB EGFR EGR1 EGR2 EGR3 EGR4 ELK1
EN1 ENG EP300 EPHX1 EPO ESR1 ETS1 F7 FAS FBXO32 FECH FGF10 FGF8 FGFR4 FGL1 FKBP1A FKBP1B FLT3 FOS FOSB FOSL1 FOSL2 FOXA1 FOXF1 G6PD
GABRA1 GABRB1 GABRB2 GABRB3 GABRG2 GAL GATA3 GATA4 GATA6 GBA1 GH1 GHRHR GHRL GIP GJB2 GLI2 GLI3 GNAL GNAO1 GNAT3 GNB1 GNG2 GNRH1 GOT1 GPD1
GPER1 GPLD1 GPR83 GPX1 GPX4 GRIK4 GRIN1 GSK3A GSN GSTM2 GSTM3 H2AZ1 HCAR1 HCN1 HCN2 HCN3 HCN4 HDAC2 HDAC5 HEY1 HID1 HLCS HMGB2 HMGCS1 HMOX1
HNMT HOMER1 HOXB13 HRG HRH1 HRH3 HSD11B2 HSP90AB1 HSP90B1 HTR1B HTR3A HTR5A HTR6 ICAM1 IDH1 IDI1 IFIT1 IFNA10 IFNA14 IFNA16 IFNA17 IFNA21 IFNA4 IFNA5 IFNA6
IFNA7 IFNA8 IFNB1 IFNE IFNK IFNW1 IGF1R IGF2 IGFBP2 IGFBP5 IGFBP7 IHH IL10 IL13 IL15 IL18 IL1B IL1RN IL22 IL4 IL4R IL6 INHBA INPP5K IRAK3
IRF3 ISL1 ITGA2 ITGA6 ITGB1 ITPR2 JUN JUNB JUND JUP KAT5 KCNE1 KCNJ10 KCNJ11 KCNJ8 KCNK1 KCNQ1 KLF2 KLF4 KLF5 KLF9 KMT2D KRAS KRT19 KYNU
LEP LGALS1 LONP2 LOX LRP6 LRP8 LRRK2 LUM LY6D LYN MAOB MAP2K1 MAPK1 MAPK15 MAPK3 MAVS MBP MDK MDM2 MED1 MEF2C MGARP MGMT MLC1 MMP14
MMP15 MMP19 MSR1 MSTN MSX1 MSX2 MTAP MTHFR MUL1 MYDGF MYOD1 MYOG NAMPT NCF2 NCOA1 NDUFS4 NEDD8 NEFL NFIA NFKB1 NFKBIA NGF NKX2-2 NKX3-1 NKX6-1
NOD2 NOTCH1 NOX4 NPC1 NPFF NQO1 NR1H3 NR1H4 NR2F2 NR3C1 NRF1 NTRK1 NTRK3 OCSTAMP OGA OGG1 OPRM1 OSBPL7 OTC OXT OXTR P2RX1 P2RX2 P2RX3 P2RX4
P2RX7 P2RY11 PANX1 PAQR7 PAQR8 PAX4 PCK2 PDCD7 PDE2A PDE3A PDE4B PDE4D PDGFA PDGFB PDGFRB PDX1 PDXP PEA15 PELI1 PELP1 PER1 PFKFB1 PKLR PLA2G4F PLA2G5
PLAT PLIN2 PLN PMAIP1 PMVK PPARG PPARGC1A PPARGC1B PPP1R9B PPP2R2A PPP5C PRKAA1 PRKACA PRKACB PRKCE PRKCG PRKN PSMB2 PSPH PTCH1 PTEN PTGDS PTGES PTGS2 PTH
PTK2B PTPRN PTPRU RAD51 RAE1 RALB RAMP2 RAMP3 RAP1A RAP1B RAPGEF1 RAPGEF2 RAPGEF3 RARA RBBP5 RELA REN REST RFTN1 RFTN2 RGS9 RIGI RIPK2 RNF14 RNLS
RORA RORC RPS6KB1 RUVBL2 RYR1 RYR2 RYR3 S100B SCGB1A1 SDC1 SDC2 SELL SERPINA1 SERPINA7 SERPINB9 SERPINF1 SFRP1 SFTPC SIRT2 SLC16A1 SLC18A2 SLC22A6 SLC22A7 SLC22A8 SLC25A36
SLC26A3 SLC26A6 SLC34A1 SLC34A2 SLC3A2 SLC5A5 SLC6A1 SLC6A3 SLC6A4 SLC7A11 SLC8A1 SLC8A3 SLC9A1 SLIT2 SLIT3 SMAD2 SMAD5 SMAD6 SMAD9 SMO SMPD1 SMYD3 SNCA SNCG SOCS2
SOD1 SOX30 SPARC SPHK1 SPIDR SPP1 SRC SRD5A2 SREBF1 SRR SSH1 SST SSTR1 SSTR2 SSTR3 SSTR4 SSTR5 STAR STAT1 STAT3 STAT5B STC1 STC2 STING1 STRN3
TAC1 TACR1 TACR3 TAF2 TAT TEK TFAP4 TFF1 TGFB1 TGFB2 TGFB3 TGFBR1 TGFBR2 TH THBD THBS1 TICAM1 TIPARP TK1 TLR2 TLR3 TMF1 TNC TNF TNFRSF11B
TNFRSF1A TPH2 TRH TRIM24 TRIM25 TRIM63 TRPC3 TRPV1 TSHB TSPO TXN2 TXNIP TYMS UBE2L3 UCN UCN2 UCN3 UCP3 UGT1A1 UGT3A2 URI1 UTS2 VCAM1 VGF WBP2
WFDC1 WNT10B WNT7A WNT7B WNT8B WT1 ZNF366 ZNF703

Gene set: response to organic cyclic compound
Any process that results in a change in state or activity of a cell or an organism (in terms of movement, secretion, enzyme production, gene expression, etc.) as a result of an organic cyclic compound stimulus. (Gene Ontology, GO_0014070)
Link: http://amigo.geneontology.org/amigo/term/GO:0014070
